# Autoimmune diseases

Organism: Homo sapiens
Source: miEAA, MNDR precursor

microRNAs (414):
hsa-let-7b, hsa-let-7c, hsa-let-7d, hsa-let-7e, hsa-let-7g, hsa-let-7i, hsa-mir-100, hsa-mir-106a, hsa-mir-106b, hsa-mir-107, hsa-mir-10a, hsa-mir-10b, hsa-mir-1179, hsa-mir-1180, hsa-mir-1181, hsa-mir-1183, hsa-mir-1202, hsa-mir-1207, hsa-mir-122, hsa-mir-1224, hsa-mir-1227, hsa-mir-1228, hsa-mir-1229, hsa-mir-1231, hsa-mir-1234,
hsa-mir-1236, hsa-mir-1245a, hsa-mir-1245b, hsa-mir-1246, hsa-mir-1247, hsa-mir-1249, hsa-mir-1256, hsa-mir-1258, hsa-mir-125a, hsa-mir-126, hsa-mir-1260a, hsa-mir-1266, hsa-mir-127, hsa-mir-1271, hsa-mir-1273c, hsa-mir-1275, hsa-mir-1286, hsa-mir-1287, hsa-mir-1290, hsa-mir-1293, hsa-mir-1296, hsa-mir-1297, hsa-mir-1299, hsa-mir-1301, hsa-mir-1303,
hsa-mir-1305, hsa-mir-130a, hsa-mir-130b, hsa-mir-132, hsa-mir-1322, hsa-mir-1323, hsa-mir-133b, hsa-mir-134, hsa-mir-135b, hsa-mir-136, hsa-mir-139, hsa-mir-140, hsa-mir-141, hsa-mir-142, hsa-mir-143, hsa-mir-144, hsa-mir-145, hsa-mir-1469, hsa-mir-146a, hsa-mir-146b, hsa-mir-1471, hsa-mir-147a, hsa-mir-147b, hsa-mir-148a, hsa-mir-148b,
hsa-mir-149, hsa-mir-150, hsa-mir-151a, hsa-mir-151b, hsa-mir-152, hsa-mir-154, hsa-mir-155, hsa-mir-15a, hsa-mir-15b, hsa-mir-16-1, hsa-mir-16-2, hsa-mir-17, hsa-mir-181c, hsa-mir-181d, hsa-mir-182, hsa-mir-1827, hsa-mir-183, hsa-mir-185, hsa-mir-186, hsa-mir-187, hsa-mir-188, hsa-mir-18a, hsa-mir-18b, hsa-mir-1909, hsa-mir-190a,
hsa-mir-190b, hsa-mir-191, hsa-mir-1915, hsa-mir-192, hsa-mir-193a, hsa-mir-193b, hsa-mir-195, hsa-mir-196b, hsa-mir-197, hsa-mir-198, hsa-mir-199b, hsa-mir-19a, hsa-mir-200a, hsa-mir-200b, hsa-mir-200c, hsa-mir-202, hsa-mir-204, hsa-mir-205, hsa-mir-208a, hsa-mir-208b, hsa-mir-20a, hsa-mir-20b, hsa-mir-21, hsa-mir-210, hsa-mir-211,
hsa-mir-2110, hsa-mir-212, hsa-mir-214, hsa-mir-215, hsa-mir-216a, hsa-mir-216b, hsa-mir-217, hsa-mir-22, hsa-mir-221, hsa-mir-222, hsa-mir-223, hsa-mir-224, hsa-mir-2355, hsa-mir-23a, hsa-mir-23b, hsa-mir-25, hsa-mir-26b, hsa-mir-27a, hsa-mir-27b, hsa-mir-28, hsa-mir-2861, hsa-mir-296, hsa-mir-297, hsa-mir-298, hsa-mir-299,
hsa-mir-29a, hsa-mir-29c, hsa-mir-300, hsa-mir-301a, hsa-mir-301b, hsa-mir-302a, hsa-mir-302b, hsa-mir-302c, hsa-mir-302d, hsa-mir-302e, hsa-mir-302f, hsa-mir-30a, hsa-mir-30b, hsa-mir-30d, hsa-mir-30e, hsa-mir-31, hsa-mir-3148, hsa-mir-3151, hsa-mir-3163, hsa-mir-3186, hsa-mir-3196, hsa-mir-32, hsa-mir-320a, hsa-mir-320e, hsa-mir-323a,
hsa-mir-323b, hsa-mir-324, hsa-mir-325, hsa-mir-326, hsa-mir-328, hsa-mir-330, hsa-mir-331, hsa-mir-335, hsa-mir-337, hsa-mir-338, hsa-mir-339, hsa-mir-33a, hsa-mir-33b, hsa-mir-340, hsa-mir-342, hsa-mir-345, hsa-mir-346, hsa-mir-34a, hsa-mir-34b, hsa-mir-34c, hsa-mir-361, hsa-mir-362, hsa-mir-363, hsa-mir-365a, hsa-mir-365b,
hsa-mir-367, hsa-mir-369, hsa-mir-370, hsa-mir-371a, hsa-mir-372, hsa-mir-373, hsa-mir-374a, hsa-mir-374b, hsa-mir-375, hsa-mir-376b, hsa-mir-376c, hsa-mir-377, hsa-mir-378a, hsa-mir-378b, hsa-mir-378c, hsa-mir-378e, hsa-mir-378f, hsa-mir-378g, hsa-mir-378h, hsa-mir-378i, hsa-mir-379, hsa-mir-381, hsa-mir-382, hsa-mir-383, hsa-mir-384,
hsa-mir-3940, hsa-mir-409, hsa-mir-410, hsa-mir-411, hsa-mir-421, hsa-mir-422a, hsa-mir-423, hsa-mir-424, hsa-mir-425, hsa-mir-4257, hsa-mir-429, hsa-mir-4306, hsa-mir-431, hsa-mir-432, hsa-mir-433, hsa-mir-448, hsa-mir-449a, hsa-mir-449b, hsa-mir-449c, hsa-mir-450b, hsa-mir-451a, hsa-mir-451b, hsa-mir-452, hsa-mir-454, hsa-mir-455,
hsa-mir-483, hsa-mir-484, hsa-mir-485, hsa-mir-487a, hsa-mir-487b, hsa-mir-488, hsa-mir-489, hsa-mir-490, hsa-mir-491, hsa-mir-492, hsa-mir-493, hsa-mir-494, hsa-mir-495, hsa-mir-497, hsa-mir-498, hsa-mir-499a, hsa-mir-499b, hsa-mir-500a, hsa-mir-500b, hsa-mir-501, hsa-mir-502, hsa-mir-503, hsa-mir-504, hsa-mir-505, hsa-mir-506,
hsa-mir-507, hsa-mir-508, hsa-mir-510, hsa-mir-511, hsa-mir-513b, hsa-mir-513c, hsa-mir-517a, hsa-mir-517c, hsa-mir-518b, hsa-mir-518c, hsa-mir-518e, hsa-mir-518f, hsa-mir-519b, hsa-mir-519c, hsa-mir-519d, hsa-mir-519e, hsa-mir-520a, hsa-mir-520b, hsa-mir-520c, hsa-mir-520d, hsa-mir-520e, hsa-mir-520f, hsa-mir-520g, hsa-mir-520h, hsa-mir-522,
hsa-mir-523, hsa-mir-524, hsa-mir-525, hsa-mir-526b, hsa-mir-527, hsa-mir-532, hsa-mir-539, hsa-mir-542, hsa-mir-544a, hsa-mir-544b, hsa-mir-545, hsa-mir-548b, hsa-mir-548c, hsa-mir-551a, hsa-mir-552, hsa-mir-557, hsa-mir-561, hsa-mir-564, hsa-mir-567, hsa-mir-569, hsa-mir-570, hsa-mir-571, hsa-mir-572, hsa-mir-574, hsa-mir-575,
hsa-mir-577, hsa-mir-582, hsa-mir-583, hsa-mir-584, hsa-mir-589, hsa-mir-590, hsa-mir-591, hsa-mir-592, hsa-mir-593, hsa-mir-595, hsa-mir-596, hsa-mir-598, hsa-mir-599, hsa-mir-600, hsa-mir-601, hsa-mir-602, hsa-mir-603, hsa-mir-605, hsa-mir-608, hsa-mir-610, hsa-mir-611, hsa-mir-612, hsa-mir-614, hsa-mir-615, hsa-mir-616,
hsa-mir-617, hsa-mir-619, hsa-mir-621, hsa-mir-622, hsa-mir-624, hsa-mir-625, hsa-mir-627, hsa-mir-628, hsa-mir-629, hsa-mir-630, hsa-mir-632, hsa-mir-633, hsa-mir-635, hsa-mir-636, hsa-mir-637, hsa-mir-638, hsa-mir-640, hsa-mir-641, hsa-mir-642a, hsa-mir-642b, hsa-mir-646, hsa-mir-647, hsa-mir-648, hsa-mir-650, hsa-mir-652,
hsa-mir-654, hsa-mir-655, hsa-mir-657, hsa-mir-658, hsa-mir-659, hsa-mir-660, hsa-mir-661, hsa-mir-662, hsa-mir-663a, hsa-mir-663b, hsa-mir-668, hsa-mir-671, hsa-mir-675, hsa-mir-708, hsa-mir-711, hsa-mir-718, hsa-mir-744, hsa-mir-758, hsa-mir-760, hsa-mir-765, hsa-mir-766, hsa-mir-767, hsa-mir-769, hsa-mir-873, hsa-mir-874,
hsa-mir-885, hsa-mir-922, hsa-mir-92b, hsa-mir-93, hsa-mir-933, hsa-mir-935, hsa-mir-938, hsa-mir-942, hsa-mir-944, hsa-mir-95, hsa-mir-96, hsa-mir-98, hsa-mir-99a, hsa-mir-99b
